Organism: Dictyostelium discoideum
Source: Gene Ontology annotations
Aspect: biological process
Evidence codes: IEA electronic annotation

Genes annotated directly (3):
- DDB_G0293976 (hypothetical protein): involved in, IEA
- DDB_G0282169 (hypothetical protein): involved in, IEA
- DDB_G0292570 (hypothetical protein): involved in, IEA

Further genes annotated to more specific terms (3):
zmpste24 DDB_G0270268 DDB_G0286165

GO term: CAAX-box protein maturation
A series of specific posttranslational modifications to the CAAX box region of CAAX box proteins. CAAX box proteins are eukaryotic proteins that contain a CAAX motif where the C is a cysteine, the two A residues are aliphatic amino acids and the X can be one of several amino acids. The CAAX-box proteins undergo three sequential, enzymatic, post-translational modifications essential to their targeting: First, the proteins are prenylated by one of two prenyltransferases called farnesyltransferase and geranylgeranyltransferase-I. Prenylation results in the covalent attachment of either farnesyl or geranylgeranyl isoprenoid groups to the cysteine in the CAAX box motif. Prenylation is followed by proteolytic removal of the last three amino acids of the protein (AAX). Finally, the newly exposed carboxylate group of the isoprenylcysteine is methylated by an ER-associated prenyl-dependent carboxylmethyltransferase.
Identifier: GO:0080120
Parent terms: is a protein maturation
Child terms with annotated genes: CAAX-box protein processing (4)
